Term: ICD10:Q
Species: Homo sapiens
Database: DISEASES (Jensen lab), knowledge channel; confidence from 1 to 5

Genes annotated directly: confidence 4, UniProtKB-KW (129):
HS6ST1 CYP26B1 KISS1 SMAD6 DSP CDK6 NKX2-5 KDELR2 CIT IKBKG FZD5 FGF17 EFNB1 KCNE5 LMNB2 NUP37 ITGA3 PPP3CA SNX10 PLCH1 PROKR2 MSX2 SEC24D RECQL4 SDCCAG8
ECE1 CEP135 CYP19A1 PRUNE1 PROK2 ALX4 PNPLA6 CD96 GNRH1 MYH9 MAPKBP1 NHLH2 NCAPD2 SLC41A1 ZNF335 TGFBR2 SASS6 SPRY4 ANKLE2 SLC4A2 AMH KIFBP TCF12 TACR3 COPB2
GATA6 PDCD6IP THBS2 DCDC2 FSHB SRD5A2 ACTC1 RRP7A FREM1 PCDH12 TAC3 ZEB2 CTU2 STAG2 NCAPH MYH6 NUP188 LMNB1 EXPH5 CCDC134 TGFBR1 PHLDB1 NSMF DST CD151
ACSL4 KLHL24 SNX3 IL11RA FEZF1 KIF14 PLOD2 TLL1 CDON KISS1R FLRT3 RNF216 IL17RD CAPN15 NR3C1 AMHR2 PHC1 CNOT1 DMXL2 WDR11 AR QARS1 CENPE GNRHR IFT54
TUBGCP4 LHB TBX20 CEP290 BUB1 PRDM13 POR P4HB ERF PNKP DUSP6 XPNPEP3 AMMECR1 IQCB1 SEMA3A MFSD2A NDNF TCF4 SPG7 CPE L1CAM CITED2 WDFY3 ANOS1 TRAPPC14
SKI NCAPD3 UMOD MESD

Genes annotated directly: confidence 5, MedlinePlus (194):
A2ML1, AADAC, AANAT, AARS1, ABAT, ABCA2, ABCA3, ABCC9, ALX1, ANKRD11, ATOH7, ATP2C1, BMP7, BRAF, BRD4, C12orf57, CBX2, CCN6, CDKN1C, CEP120, CHST3, COL11A1, COL11A2, COL12A1, COL2A1,
COL4A1, COL9A1, COL9A2, COL9A3, COMP, COX7B, CPLX1, CREBBP, CRIPTO, CRYAA, CRYBA4, CSPP1, CTNND2, DDB2, DHCR7, DHH, DHX37, DISP1, DMRT1, DNMT3A, DYNC2H1, DYNC2I1, DYNC2I2, EDA, EDAR,
EDARADD, ELN, EP300, ERCC1, EVC, EVC2, EZH2, FBN1, FBN2, FGD1, FLNB, FLT4, FMR1, FNBP4, FOXC1, FOXE3, FOXH1, FRAS1, FTHL17, GJA1, GJA8, GLI3, GNAS, H19, HDAC8,
IDH1, IDH2, IFT140, IFT172, IFT80, IGF2, ITGB3, JAG1, KCNQ1OT1, KIT, KMT2D, KRAS, LETM1, LHCGR, LMX1B, LZTR1, MAF, MAP2K1, MAP3K1, MATN3, MEOX1, MSX1, MTHFR, MYBPC1, MYH3,
MYO18B, NDP, NDUFB11, NF1, NHS, NIPBL, NODAL, NOTCH2, NR0B1, NR5A1, NRAS, NRG1, NRG3, NSD1, NSD2, OCA2, PAX6, PCNT, PEX1, PEX11B, PEX13, PEX14, PEX16, PEX19, PEX26,
PEX3, PEX5, PEX6, PIK3CA, PITX3, PKD1, PKD2, PKHD1, POLR1C, POLR1D, POP1, PORCN, PQBP1, PRDM5, PTPN11, PXDN, RAB3GAP1, RAD21, RAF1, RASA2, RERE, RIT1, RMRP, RPGRIP1L, RRAS,
RUNX1, RUNX2, SALL1, SALL4, SEMA3C, SEMA3D, SFRP4, SHOX, SLC26A2, SMARCAL1, SMC1A, SMC3, SOS1, SOS2, SOX3, SOX9, SRSF2, SRY, STK11, TBC1D32, TCOF1, TET2, TFAP2A, TFAP2B, TGFB1,
TMX3, TNNI2, TNNT3, TPM2, TRAPPC2, TRIP11, TRPV4, TSC1, TSC2, UBE3A, VHL, WDR35, WNT10A, WT1, XPC, YAP1, ZFPM2, ZIC4, ZNF469

Genes annotated directly: confidence 5, MedlinePlus | confidence 4, UniProtKB-KW (138):
TCIRG1, MAB21L2, GDNF, NAA10, SERPINH1, XPA, EDNRB, GDF6, SMCHD1, RBP4, RAX, HSD17B3, DSE, C1S, ERCC6, BMP4, EXT1, GATA4, FGFR1, INVS, COL7A1, FGF8, IFITM5, TMEM67, SOX10,
FGFR2, COL3A1, SMOC1, MFRP, WDR19, CHST14, PLEC, TGIF1, ANKS6, TNFRSF11A, MEGF8, OSTM1, COL17A1, TWIST1, ASPM, SIX6, PTCH1, WDR62, ZIC2, POLH, ZIC1, ERCC2, NEK8, CHD7, PEX2,
SP7, SOX2, EXT2, AEBP1, STIL, CPAP, NRTN, VAX1, TNFSF11, ERCC4, TMEM38B, SIX3, NPHP1, COL4A4, COL4A3, TENT5A, ABCB6, EDN3, CLCN7, B3GALT6, ITGA6, ZNF423, GLIS2, VSX2, ADAMTS2,
COL5A2, GLI2, CEP164, HMGB3, COL1A2, MCPH1, ASXL1, KRT5, LAMA3, CRTAP, CEP152, ERCC8, KRT14, RET, MBTPS2, FKBP10, PEX12, NPHP3, P3H1, CDK5RAP2, TTC21B, STRA6, HCCS, RAB23, PEX10,
HMX1, ITGB4, OTX2, GDF3, FGFR3, B4GALT7, KNL1, PLEKHM1, WNT1, TENM3, ALDH1A3, COL5A1, BMP1, RARB, ERCC5, SPARC, FKBP14, PRSS56, ANO5, ERCC3, PLOD1, C1R, PPIB, LRP5, BCOR,
CA2, LAMB3, COL1A1, SHH, SLC39A13, NPHP4, SERPINF1, CEP83, TNXB, CREB3L1, COL4A5, MITF, LAMC2

Genes annotated directly: confidence 3, AmyCo (6):
C1QC, C1QB, APOE, C1QA, APP, CST3
